# omeprazole

Organism: Homo sapiens
Source: DSigDB
Evidence: text mining of abstracts

Genes named with it (36):
- KRT5 (keratin 5): PMID 20623646, 23186404, 22280201, 20121565, 21671703, 22280202
- HLP (hyperkeratosis lenticularis perstans): PMID 20350051, 22493986, 23620487, 20231858, 23175667, 22208477
- INS (insulin): PMID 22937295, 21484470, 23011351, 24192345, 24192345, 22830490
- TRAPPC9 (trafficking protein particle complex subunit 9): PMID 20138406, 21401358, 22041275, 22925856, 24146457
- TNF (tumor necrosis factor): PMID 20355240, 22159542, 23128853, 20628001, 24691249, 21659471
- BID (BH3 interacting domain death agonist): PMID 22017620, 24777150, 20497139, 22737512, 22284248, 20171413
- ARSA (arylsulfatase A): PMID 21255534, 22631032, 23532686, 22849667, 24326741
- SLC7A1 (solute carrier family 7 member 1): PMID 24905323, 23808312, 22576364, 23082704, 23128853, 22303063
- HSPA4 (heat shock protein family A (Hsp70) member 4): PMID 23516624, 23781513, 22550543, 23365597, 23611708, 24800807
- ISYNA1 (inositol-3-phosphate synthase 1): PMID 21870519, 21821398, 20610858, 21779572, 22966242, 22966242
- CYGB (cytoglobin): PMID 21771377, 23435615, 22890768, 24567279, 21352268, 24620810
- AURKB (aurora kinase B): PMID 21216137, 22673034, 24375028, 20658680, 22687989
- GPX1 (glutathione peroxidase 1): PMID 23808312, 22576364, 23128853, 20165931, 23844748, 24146457
- BBS9 (Bardet-Biedl syndrome 9): PMID 23703236, 21920688, 23781450, 23081968, 20829132, 23483550
- ATP4A (ATPase H+/K+ transporting subunit alpha): PMID 24619931, 22332893, 23659834, 21434697, 22307577, 22860764
- MPO (myeloperoxidase): PMID 24227941, 20628939, 20153621, 23269908, 22060288, 21327706
- PPIG (peptidylprolyl isomerase G): PMID 21883747, 24688155, 21264108, 24752503, 21572655, 21111931
- PAGR1 (PAXIP1 associated glutamate rich protein 1): PMID 21997560, 23895838, 23432415, 25041486, 20085791, 21516835
- ABCG2 (ATP binding cassette subfamily G member 2 (JR blood group)): PMID 20804740, 20804740, 21666223, 21979928, 24100471
- ALB (albumin): PMID 23934414, 21872417, 21192310, 24666938, 22914261, 22673034
- ACE (angiotensin I converting enzyme): PMID 23696193, 24147143, 19801940, 21671703, 24418943
- ATP1B1 (ATPase Na+/K+ transporting subunit beta 1): PMID 22372795, 22245753, 22609807, 21113728, 20511715, 24432139
- DDR2 (discoidin domain receptor tyrosine kinase 2): PMID 24151282, 21073556, 21671703, 21954519, 23681436, 21142266
- SLC52A2 (solute carrier family 52 member 2): PMID 20719396, 20832446, 20861156, 21111054, 22830982
- REG3A (regenerating family member 3 alpha): PMID 25032105, 21805829, 25055067, 25055067, 21617345
- AHR (aryl hydrocarbon receptor): PMID 24265133, 24887303, 22017252, 24382322, 20804740, 21666223
- CYP2C8 (cytochrome P450 family 2 subfamily C member 8): PMID 21175704, 20414645, 22890488, 20499227, 24009966, 20581929
- CDT1 (chromatin licensing and DNA replication factor 1): PMID 22450971, 23042259, 23333143, 20305320, 23754925, 23351820
- IL6 (interleukin 6): PMID 23497105, 23497105, 25010627, 21084246, 21084246, 21555507
- DECR1 (2,4-dienoyl-CoA reductase 1): PMID 22313038, 22648560, 22834478, 21368860, 20861156
- PLXNA3 (plexin A3): PMID 23112550, 20858862, 21319944, 24773330, 22497427
- CYP2B6 (cytochrome P450 family 2 subfamily B member 6): PMID 22823924, 24688155, 23629159, 20151060, 23828198, 23208431
- PTGS1 (prostaglandin-endoperoxide synthase 1): PMID 22078153, 23970937, 22060288, 21771650, 22758658
- HBB (hemoglobin subunit beta): PMID 21298521, 22937295, 20497746, 22460460, 22907267, 21150767
- VASP (vasodilator stimulated phosphoprotein): PMID 20844485, 20858862, 22864179, 22535315, 24246616, 24246616
- GYPE (glycophorin E (MNS blood group)): PMID 19835560, 22673034, 24524664, 21295126, 21666223, 20658680
